# Autosomal dominant multiple pterygium syndrome ORPHA:65743

Organism: Homo sapiens
Source: Enrichr library Orphanet Augmented 2021
Set type: genes associated with a disease
Resource: http://www.orphadata.org/

Genes (101):
NBPF12 SYNE3 DNHD1 EZH1 RSKR CRYGS ANKRD23 UCP3 ATP2A1 ASB14 CRIPAK IL11RA LY6G5B PRKAG3 RBM33 PILRB FAM238A GOLGA8B AP000347 TTN NPIPA1 COLQ UBAP1L GCNA AHSA2P
GOLGA8J EP400P1 CHRND SFSWAP SEC31B LRRC39 NPIPB4 TTLL3 AGAP6 RBM5 PLEKHM1P1 TEP1 TRPV1 GABRR2 ZBTB40 TRIM66 PYGM ADCY10P1 AGAP5 RGL4 IFFO1 ENO3 TNNT3 DNAH1 EFCAB8
ZNF276 NKTR MYH3 SAFB2 ITGB1BP2 ATG16L2 TMOD4 TUBGCP6 FNBP4 STAC3 NPIPB3 GTF2IP20 MASP2 TTC24 CDK11A ATP1B4 AC005154 NXF1 RBM6 APOBEC2 KLHL40 GOLGA8R RAPSN CPT1B AMY2B
NEB GOLGA8N IKBKB MYL1 AGAP4 AVIL CENATAC CSAD ITIH4 DRICH1 TRIM73 NPIPB5 SMTNL1 CHRNG MYH8 SRPK3 C3orf62 NPIPB11 SMG1P7 WASH6P MSS51 TSSK4 FITM1 MYH7B CAPN3
ZNF767P
